Organism: Nakaseomyces glabratus CBS 138
Source: Gene Ontology annotations
Aspect: biological process
Evidence codes: IEA electronic annotation

Genes annotated directly (1):
- CAGL0J08712g: acts upstream of or within, IEA

GO term: nucleoside transmembrane transport
The directed movement of nucleoside across a membrane.
Identifier: GO:1901642
Synonyms: nucleoside membrane transport
Parent terms: is a nucleoside transport; is a transmembrane transport
